# ZNF853 (zinc finger protein 853)

Organism: Homo sapiens
Source: ChEA3 tissue library, hematopoietic
Content: genes co-expressed with the factor in samples of this tissue

Co-expressed genes (300):
UBE2V1P10, OR6C71P, RP11-91K8.2, RP11-382H24.2, RP11-643N23.2, SAP18P3, PSAT1P1, ALG1L7P, RP11-10E6.1, TET1P1, GAPDHP54, VN1R110P, AC087650.1, KBTBD4, DYNLL1P7, SPRTN, GLOD5, ENSAP2, TOX2, PSMC1P2, SLC71A3P, NSUN5, VN1R37P, VN1R25P, MAPK8,
GOLGA2P9, ZNF12, HSPE1P4, HESX1, ABHD16B, FAM219A, CTB-158E9.2, RP11-570J4.1, MASP1, TMEM184A, HNRNPA1P23, ATG4C, RPSAP60, CTD-2350C19.5, TOP1P1, SLC26A8, NAA30, VN1R40P, SULT1C2, MYNN, SPDL1, PHGDH, RP11-441M10.1, AC074290.1, HMGB1P1,
C6orf118, RPL27AP8, CARMIL2, PRDM15, RP5-867C24.1, TMC4, FGF4, FBXO34, SRD5A3, SIPA1L1, CAMKK1, FASTKD1, CYTH3, SNRPCP13, IFITM8P, ZNF730, ADCY1, EEF1A1P17, RP11-142C4.4, GUSBP6, GRWD1, ZHX1, ALS2CL, RP11-925D8.1, MYO1C,
KRT18P26, ANKHD1, CLEC3A, RP11-425L10.1, PSAPL1, LRRCC1, RP3-437C15.1, FBXO28, CTD-2501B8.5, CTB-147C22.3, BBS9, RP11-79P5.10, SCARB1, ATG9B, IZUMO1, NUDT22, RPL7P36, RPL5P17, AC007041.2, AP006285.1, AP006285.2, TRIM68, SULT1C5P, CENPA, PIANP,
FER1L5, CABP4, CDK14, GLOD4, CTD-2057J6.2, FCHSD2, PFN1P6, HTR6, RP11-441G8.1, SDCBP2P1, URAHP, KRT8P30, RP11-14I2.2, MT1P1, CDKN3, DCAF13P2, RP11-944L7.6, RHOJ, SNRNP40, TPD52, CTA-276O3.4, PAICSP3, RP11-406H23.5, FEN1, RP11-599J14.2,
OR51H1, CLEC2B, NDP, SLC7A5P1, HNRNPR, SLC43A3, UPK1A, SLC7A5P2, ZNF556, FEN1P1, OFD1P1Y, AWAT2, PPP1R10, MTATP6P2, ABCD1P2, HNRNPA3P6, HSD17B7, SUMO1P4, CENPVL3, SLC38A11, TSPAN3, CDH3, SHLD2P3, KRASP1, RP11-713C19.2,
RP4-801G22.3, RP11-307L3.2, CHST13, TBC1D17, RP5-1174J21.1, AC107983.4, H2AC10P, RP11-420O16.2, TARS2, RP5-1052M9.1, DSN1, TMEM191C, PDYN, EFCAB9, AP000344.4, AC008264.4, RP4-569D19.5, ZNF771, TYMS, AC026271.5, ZNF3, CFHR4, TTYH3, PMCH, ALG1L15P,
AC018738.2, RP11-55J15.2, AGMO, RPL36AP51, RPL36AP33, ZMAT1, AC067945.3, TRIM47, RP11-616L12.4, TLCD5, PSMC1P10, RP11-760D2.7, AC098828.3, ACOT4, RP11-641C17.1, CAMK1D, AMFR, OFD1P7Y, DHCR24, ANKRD27, PABPC1P11, NFKBIE, RP11-777B9.5, CT47A12, SF3A3P1,
TEX30, AC108938.5, PTGES3P1, RPL5P20, PPP1R35, FILIP1, SYCE1L, MBD3, PLA2G3, RP11-809N8.5, SOX11, UHRF2, HMGB3P1, TAOK2, EEF1A1P13, HMGCS1, RPA1, AC004813.1, YWHAG, NKX6-2, PFKP, TBP, NGRN, PURA, MSX1,
KDSR, CYP4F30P, WDR54, MVD, GAL3ST3, AC079150.2, DERL2, CUL4B, NXPH2, TTC24, RPL34P34, NLRP2, SNRPGP15, TIFA, UBA3, SLC6A6P1, GABRB1, TSBP1, RP11-179A10.2, DEFB109A, PGAP1, HMGCR, RP11-67P15.1, TMX3, AC010878.3,
RPL7P25, SMG1P3, LENG1, CWC25, ANKRD36BP2, MSANTD1, FADS2, ARHGEF9, DRC4, PSMD3, EIF4EBP1P1, NPM1P51, ARMC5, AP000347.4, NPM1P6, ZNF488, AC007318.5, HYKK, AP5S1, SCOC, ZNF791, CD2BP2, SPATA4, USP6, ODAD3,
ZMYM4, TPH1, VAC14, TMEM117, DEPDC1, TTC39B, CCDC85B, MYADML, VPS37A, HEPACAM, FUT5, CCR6, RPS15AP38, SPC25, TAF1B, RPRD2, HLA-F, PPCS, IGLJ2, BTBD9, FMN2, RP13-346H10.2, LSS, FADS3, HSPA4
